Organism: Mus musculus
Source: miEAA, miRWalk GO mature

microRNAs (3):
- mmu-miR-15a-5p
- mmu-miR-19b-3p
- mmu-miR-362-5p

microRNA set: GO0038170 somatostatin signaling pathway
